wobble position ribose methylation
Schizosaccharomyces pombe, Gene Ontology annotations

The process in which the ribose base of the nucleotide at position 34 in the anticodon of a tRNA is post-transcriptionally methylated at the 2'O position.

Identifier: GO:0002130
Parent terms: is a tRNA nucleoside ribose methylation
Aspect: biological process
Evidence codes: IBA biological aspect of ancestor; ISS sequence or structural similarity

Genes annotated directly (2):
- trm7 (tRNA 2'-O-ribose methyltransferase): involved in, ISS; IBA
- trm734 (protein Trm734): involved in, ISS
